Organism: Homo sapiens
Source: Harmonizome dataset COMPARTMENTS Text-mining Protein Localization Evidence Scores
Set type: cellular component
Association: protein-cellular component associations from automated text-mining of biomedical literature
Measurement: association by text-mining

Genes (254):
CBARP, CDK1, CCNB1, CCNB2, GDF9, BMP15, NPM2, WEE2, H1-8, GNRH1, CDC25B, PDE3A, PLA2G6, TNFAIP6, AREG, HSD17B6, PADI6, ZAR1, INS, COIL, IGF1, EREG, GPR149, NLRP5, SLC30A9,
IFI30, AURKA, ATIC, OOSP1, HAS2, FGD3, MAPK1IP1L, TUBA1A, FIGLA, CYP51A1, RPS6, CPEB1, PLK2, NLRP9, HSD3B1, SLC39A12, POU5F1, POU5F1B, PLK1, SLC30A6, ZP2, EIF4ENIF1, LHCGR, H3-7, H3-3A,
H3-3B, CDC25C, CCNJ, FANK1, GPR3, GBX1, WEE1, FSHR, SRSF2, HSD3B7, H4C15, H4C2, H4C1, H4C14, H4C5, H4C3, H4C12, H4C8, H4C9, H4C11, H4C4, H4C16, H4C6, H4C13, PDE4A,
YBX2, CALM2, FBLL1, CALM3, PGF, CALM1, CBS, CCRL2, SCAMP4, ALB, SLC39A10, PIK3CG, FRRS1L, NUMA1, PRKAB1, HRAS, NPBWR2, TRIB2, HOXC9, TLE6, SNRPC, PKMYT1, DND1, SLC39A9, MED18,
CDK7, ZP4, MAPK3, PLCB1, ZHX2, GJA1, DMRTA1, FST, RHCG, TBP, SLC39A13, CYP19A1, MAPK15, SMC1B, PAQR8, KIF11, PAPOLB, NANOG, PRPS1L1, AURKB, AVEN, DNMT3L, SNRNP27, PGRMC1, STAG3,
PTGS2, SLC7A6, PTDSS2, TAF6, PHF20, CCNO, CSN1S1, SLC6A9, KSR1, SLC30A7, UBC, INCENP, GFPT1, IGF2R, OPRD1, PTGER2, NOBOX, CNTLN, MAPK14, BCL2L10, HDAC1, NPPC, PTGER3, RPS27A, ZP1,
PLA2G4C, DPPA4, MNAT1, DYNLT3, FZR1, PSMB6, MBP, AKT1, FGF1, RBKS, PPP2R1A, ADCY2, UBB, CDK2, SUCLG1, SPATA16, PDE4D, SNRPN, ADCY3, CSNK2B, PAQR7, BUB3, SELPLG, SLC39A7, PFKL,
ADCY9, HOXC6, RPS6KA2, HOXA4, CAMKK2, CMKLR2, PLAT, TRPC7, TRIM37, NPM1, FBXO5, GAS6, LIN28B, BMP10, PDE4DIP, NCAPD2, PTPA, SMC3, NUCLEOLIN, CLTA, NPM3, MKNK2, PKN2, IRX2-DT, DUSP6,
BIRC5, TOP1, KITLG, MGAM, STAU2, DUSP3, BUB1B, SLC4A8, CSNK2A1, CAMK2G, H2AB1, BNC1, LINS1, H2AB2, BMAL1, DNMT1, NCAPD3, ADCY8, PRL, DPPA2, BTC, DNTT, PDE9A, GJB1, SLC30A2,
PRPS1, RHOBTB2, SERPINB6, WHAMM, MAD2L1P1, MAPK1, ESR1, RCC1, SPIN1, SLBP, ADCY6, SLC39A14, SMS, LMNA, INHBB, CXXC1, SLC39A8, NLRP2, NDC80, SMARCA5, DNMT3B, CHORDC1, CDX2, G6PD, TRIB1,
IFNGR2, JMY, CMKLR1, PDCD6IP

Gene list: germinal vesicle
The enlarged, fluid filled nucleus of a primary oocyte, the development of which is suspended in prophase I of the first meiotic division between embryohood and sexual maturity. (Gene Ontology, GO_0042585)
